# decreased urine creatine level

Organism: Mus musculus
Source: Mouse Genome Informatics, Mammalian Phenotype annotations of single-gene genotypes

a decreased concentration of creatine in the urine; creatine is a glycine derivative having methyl and amidino groups attached to the nitrogen

Genes whose perturbation gives this phenotype (4):
- Slc6a8 (solute carrier family 6 (neurotransmitter transporter, creatine), member 8): Slc6a8<tm1.2Lbar>/Y PMID:25485098
- Gatm (glycine amidinotransferase (L-arginine:glycine amidinotransferase)): Gatm<tm1.1Isb>/Gatm<tm1.1Isb> PMID:23026748
- Slc4a11 (solute carrier family 4, sodium bicarbonate transporter-like, member 11): Slc4a11<tm1.1Jrcy>/Slc4a11<tm1.1Jrcy> PMID:23942972
- Gamt (guanidinoacetate methyltransferase): Gamt<tm1Isb>/Gamt<tm1Isb> PMID:15028668

Identifier: MP:0030633
Synonyms: reduced urine creatine level
Parent terms: is a decreased creatine level; is a abnormal urine creatine level
